Transcription factor: ZNF75A (zinc finger protein 75A)
Species: Homo sapiens
Database: ChEA3 tissue library, muscle
Content: genes co-expressed with the factor in samples of this tissue

Co-expressed genes (300):
RABGGTB, SCAND3, TAF1D, SNHG32, EIF4A2, CSKMT, NOP56, GBP1P1, TMC5, RPL21, TMEM107, RPL23A, CDKL1, CTC1, GNL3, PCNX2, CCNL1, RBMX, RP11-701H24.9, C19orf48P, PHB2, RP11-342F17.1, HINT3, HES7, NOP58,
SIAE, NOS2P1, BLTP3A, PPM1N, CDC5L, CCAR1, RPL3, UBAP2, MAGED4, DKC1, BICDL2, GHSR, RANBP1, FCGR2A, KB-1592A4.16, RP1-47A17.1, KLLN, TRO, HSP90AA4P, GARIN5B, NPM1P14, H2BC6, RTL1, SLC25A48, DDX39B,
PCDHA14, PRPF3, NDUFS7, RP4-639J15.2, CELF5, C12orf57, NEK8, GCM1, COX7C, EMX2, SCGB1C1, CCDC134, RP11-263F14.3, XXBAC-B562F10.12, H3C6, AHSP, RPS2P45, HPGDS, SETP5, SCUBE2, DYNLT4, C20orf173, ABCB5, VTI1BP4, AC003002.6,
SPATA31F1, PMS2P7, RP11-423F24.3, AC104389.1, RP11-43P5.1, LNP1, ZNF638, H2BC15, CTD-3105H18.16, PGAM3P, SFTPA1, CTD-2554C21.1, H2BC7, GYPB, TUBA5P, RP11-413E6.2, H4C16, KRT18P11, RP11-507K12.1, USF1, AC003002.4, RP11-1259L22.2, RP1-169K13.3, C19orf44, PDGFA,
VSIG8, SLC2A13P1, RCVRN, WRAP53, RP11-1012A1.4, RPL17, AP000860.2, ZBED8, H2AC12, UST, CYB5D2, H4C9, LRRC37A, RP1-131F15.2, RFESD, BCDIN3D, ZNF628, H2BC18, SNHG33, ARHGEF40, HOXA10-HOXA9, GOLGA2P4, OR7K1P, RBM14-RBM4, ASTL,
PROCA1, RP11-19P22.7, DBP, CEP83, KLHL35, CPA5, AD000671.6, MFSD8, QRICH1, CTRB2, PMS2P2, SPCS2P3, HEMGN, RP11-54D18.2, ZIC4, H2BC8, TCAF1P1, SEPTIN7P9, U91328.2, RPL7P46, H4C5, METTL14, CLDND2, WBP1, LRRC37A9P,
CYP2D7, RPL15P4, SPAG6, ARHGAP11B, RP11-93O17.2, RP11-375N15.1, IP6K2, P2RY12, AC004980.7, DLX6, TTC39C, RP11-484D4.3, HES1, SYCP3, ATRIP, AC008686.1, CFAP210, CCDC28A-AS1, ZSCAN23, RP3-422G23.3, C19orf81, IGKV1OR9-1, HNRNPA1P12, AL358852.1, RP11-1K3.1,
H1-12P, RP3-461F17.2, RP11-10G15.4, CD3G, RP11-20D14.4, GPR85, MRPL37P1, EPHX3, NRBF2P4, KANK4, LRRC37A3, ZBED2, C2CD4B, SLU7, COL20A1, DCUN1D3, ATP6V1C2, RP11-346C16.6, MRPL55, RPL31P47, RP5-874C20.8, H3C10, RP11-497H16.8, HNRNPA1P15, RP1-66H9.1,
AGPAT4, DNAJB5P1, POU2F3, DNAI7, AC068135.1, H2BC12L, CATIP, EIF4A1, PAQR5, H2AC17, CDC42SE1, GYPA, EGR2, H2BP2, RPL18A, EPHA1, METTL15, CYP4F27P, BOLA1, AC004386.4, RP11-277J24.1, GAPDHP34, RP11-263I1.1, MIA-RAB4B, SUGP1,
NCF1B, TREH, LCN9, TRMT10A, AC083899.1, ELMO3, AC010522.1, H2AC8, SCUBE1, TTC21A, EGR3, OR7E148P, CMKLR1, PRSS57, MTERF2, MTND5P18, AC006427.2, RP11-295B17.6, CTD-2062F14.2, TMCC1P1, RPL37AP1, IWS1, TRGV10, RP11-589N15.1, C16orf54,
AGTR2, MARK3P3, RP1-261G23.4, LONRF2P2, RP11-347H15.2, RETN, PCMTD1P7, EXOC5P1, RP11-511I11.1, GSTA9P, RP11-342F17.2, TRBV30, VN2R19P, F9, CR1L, MSGN1, ZNF324B, RP5-1132H15.3, RP11-204C16.4, RP11-259P6.3, LLNLF-173C4.2, RP1-317E23.6, F3, CTD-2213F21.1, HBZ,
RP11-318A15.7, MRPL22P1, DNAJC17, RP11-174O3.3, CCDC74BP1, ZNF566, KRT19P2, RP1-34B20.21, CACNA1A, RBM43P1, LRP2BP, CTD-2245F17.3, CCNB3, RP11-567M21.3, OPN1SW, CTD-2561J22.3, AC007906.1, TRAF6, PRKCG, ZNF586, RP11-342M1.6, CAPSL, TBC1D23, FAM110B, RP11-339F13.2
